Organism: Homo sapiens
Source: Enrichr library Rummagene signatures
Set type: gene sets mined from supplementary tables of open-access papers
Resource: https://rummagene.com/

Labelled up (54):
SP140L PYHIN1 TM4SF1 IL7R TMEM45A IRF9 GNG11 BRI3 IFI35 UBE2L6 VEGFC OASL IL13RA2 SWI5 SP140 SUN3 SLC38A2 OAS1 DNAJB6 ZC3HAV1 DKK1 MAPRE2 GREM1 EPSTI1 MT1X
DDX60 IL11 PARP9 SAMHD1 ALOX5AP MT2A MNDA PSMC4 HSPA1B IL6 CITED2 SPHK1 G0S2 SDF2L1 PLSCR1 SP100 IFIT3 IFI44 IER3 CCN1 SCG5 HSPA1A PARP14 IFITM2 IFIT1
ISG15 IFITM3 MLKL IFIT1B

Gene set: PMC4102598-ppat.1004274.s014.xlsx-Up- Or Down-regulated Gene IDs-Unnamed 9
Study: PMC4102598
